# PID_TELOMERASE_PATHWAY

Organism: Rattus norvegicus
Source: MSigDB C2, Enrichment Map gene sets
Note: members projected from human orthologs

Genes (55):
- Hnrnpc (heterogeneous nuclear ribonucleoprotein C)
- Akt1 (AKT serine/threonine kinase 1)
- Znfx1 (zinc finger, NFX1-type containing 1)
- Egfr (epidermal growth factor receptor)
- Tgfb1 (transforming growth factor, beta 1)
- Myc (MYC proto-oncogene, bHLH transcription factor)
- Fos (Fos proto-oncogene, AP-1 transcription factor subunit)
- Ube3a (ubiquitin protein ligase E3A)
- Hdac1 (histone deacetylase 1)
- Nbn (nibrin)
- Jun (Jun proto-oncogene, AP-1 transcription factor subunit)
- Max (MYC associated transcriptional regulator X)
- Smg6 (SMG6 nonsense mediated mRNA decay factor)
- Smad3 (SMAD family member 3)
- Il2 (interleukin 2)
- Rad50 (RAD50 double strand break repair protein)
- Rbbp7 (RB binding protein 7, chromatin remodeling factor)
- Tnks (tankyrase)
- Terf2ip (TERF2 interacting protein)
- Mre11 (MRE11 double strand break repair nuclease)
- Nr2f2 (nuclear receptor subfamily 2, group F, member 2)
- Esr1 (estrogen receptor 1)
- Mtor (mechanistic target of rapamycin kinase)
- Egf (epidermal growth factor)
- Xrcc5 (X-ray repair cross complementing 5)
- Xrcc6 (X-ray repair cross complementing 6)
- Ifng (interferon gamma)
- Hsp90aa1 (heat shock protein 90 alpha family class A member 1)
- Acd (ACD, shelterin complex subunit and telomerase recruitment factor)
- Hdac2 (histone deacetylase 2)
- Pot1 (protection of telomeres 1)
- Tert (telomerase reverse transcriptase)
- E2f1 (E2F transcription factor 1)
- Cdkn1b (cyclin-dependent kinase inhibitor 1B)
- Tinf2 (TERF1 interacting nuclear factor 2)
- Mapk3 (mitogen activated protein kinase 3)
- Sp3 (Sp3 transcription factor)
- Hus1 (HUS1 checkpoint clamp component)
- Abl1 (ABL proto-oncogene 1, non-receptor tyrosine kinase)
- Nfkb1 (nuclear factor kappa B subunit 1)
- Rad1 (RAD1 checkpoint DNA exonuclease)
- Atm (ATM serine/threonine kinase)
- Mxd1 (max dimerization protein 1)
- Terf2 (telomeric repeat binding factor 2)
- Smg5 (SMG5 nonsense mediated mRNA decay factor)
- Sp1 (Sp1 transcription factor)
- Irf1 (interferon regulatory factor 1)
- Sap18 (Sin3A associated protein 18)
- Mapk1 (mitogen activated protein kinase 1)
- Parp2 (poly (ADP-ribose) polymerase 2)
- Terf1 (telomeric repeat binding factor 1)
- Pinx1 (PIN2/TERF1 interacting, telomerase inhibitor 1)
- Wt1 (WT1 transcription factor)
- Ccnd1 (cyclin D1)
- Ywhae (tyrosine 3-monooxygenase/tryptophan 5-monooxygenase activation protein, epsilon)
